# serine hydrolase activity

Organism: Canis lupus familiaris
Source: Gene Ontology annotations
Aspect: molecular function
Evidence codes: IBA biological aspect of ancestor; IEA electronic annotation

Catalysis of the hydrolysis of a substrate by a catalytic mechanism that involves a catalytic triad consisting of a serine nucleophile that is activated by a proton relay involving an acidic residue (e.g. aspartate or glutamate) and a basic residue (usually histidine).

Genes annotated directly (4):
- AADAC (arylacetamide deacetylase): enables, IBA; IEA
- ACHE (acetylcholinesterase): enables, IEA
- BPHL (biphenyl hydrolase like): enables, IBA; IEA
- NCEH1 (neutral cholesterol ester hydrolase 1): enables, IBA; IEA

Further genes annotated to more specific terms (175):
PREP, PRSS50, C2, LOC475521, LTF, CTSH, SEC11C, KLK15A, MASP1, HTRA2, CTRL, CFI, TMPRSS2, A0A8I3P5C4, RHBDL1, LOC482175, RHBDL2, A0A8I3MXZ2, OVCH2, FURIN, TMPRSS15, TMPRSS11G, RBP3, PAMR1, ST14,
C1R, DPP6, CLPP, TMPRSS7, PRSS61, A0A8I3PP67, DPP8, A0A8I3NV42, SCARA5, KLK11, PCSK4, PRSS51, F7, LOC479874, GZMA, SEC11A, HABP2, TMPRSS5, ELANE, RHBDD3, A0A8I3RRI7, LOC119881700, LONP1, KLK5, CPVL,
CMA1, A0A8I3N876, DHODH, RHBDL3, LOC100688918, IMMP2L, DPP9, KLKB1, PLAT, KLK9, MFRP, PCSK1, F11, PCSK7, PRSS54, CTSA, MASP2, PLG, LOC119881487, RHBDF1, PRSS12, UBAC2, KLK2, APEH, CFD,
MSR1, IMMP1L, CORIN, HTRA3, TMPRSS4, F10, PRSS2, LOC478196, PRSS36, A0A8I3MN19, A0A8I3P9Y0, ENDOU, CD163, CTSG, TMPRSS6, KLK14, CSMD2, TMPRSS9, PRSS22, PRSS58, FAP, LOC482172, DPP7, CD5L, PRRG3,
F9, GZMB, PRSS38, MMP8, KLK13, LOC100049001, DPP10, PREPL, HPN, LOC609323, CELA1, EML3, LONP2, LOC478220, TMPRSS11A, PCSK5, CFB, PRRG4, C1RL, TYSND1, PRSS57, CTRB2, PRCP, LOC448801, KLK4,
KLK10, TMPRSS12, PRSS35, LOC100684662, TMPRSS11D, TMPRSS11F, RHBDD2, F12, TMPRSS3, PRSS48, HGFAC, PARL, KLK12, RHBDD1, PRSS16, PRSS53, KLK8, LOC476356, C1S, PRSS33, SCPEP1, F2, ACR, TPP2, PRSS8,
PRSS59, PCSK6, KLK7, TPP1, ACE, PRSS32, FAM111B, PRSS56, PRSS27, PRSS23, TMPRSS13, GZMK, PROC, LOC479649, FAM111A, PLAU, PCSK2, DPP4, HTRA4, HP, LOC102151714, PRSS55, HTRA1, KLK1, MBTPS1

Identifier: GO:0017171
Parent terms: is a hydrolase activity
Child terms with annotated genes: serine-type peptidase activity (175)
